Organism: Homo sapiens
Source: LncTarD

Negatively regulated targets (1):
- ITIH4-AS1 (ITIH4 antisense RNA 1): Colorectal cancer, transcriptional regulation, cell proliferation(+);cell metastasis(+);cell growth(+); PMID 31557619

Regulator (lncRNA or gene): REST (RE1 silencing transcription factor)
